GO term: ferredoxin-NADP+ reductase activity
Species: Arabidopsis thaliana
Database: Gene Ontology annotations
Description: Catalysis of the reaction: 2 reduced [2Fe-2S]-[ferredoxin] + NADP+ + H+ = 2 oxidized [2Fe-2S]-[ferredoxin] + NADPH.
Identifier: GO:0004324
Synonyms: ferredoxin-NADP reductase activity
Parent terms: is a ferredoxin-[NAD(P)H] reductase activity
Aspect: molecular function
Evidence codes: IDA direct assay; IEA electronic annotation

Genes annotated directly (1):
- AT1G15140 (FAD/NAD(P)-binding oxidoreductase): enables, IDA PMID:28833218

Genes annotated directly: enables, IEA (4):
FNR1, RFNR2, FNR2, RFNR1
